# small occipital bone

Organism: Mus musculus
Source: Mouse Genome Informatics, Mammalian Phenotype annotations of single-gene genotypes

reduced size of the bone at the lower, posterior part of the skull

Genes whose perturbation gives this phenotype (5):
- Fgfr3 (fibroblast growth factor receptor 3): Fgfr3<tm1.1Aomw>/Fgfr3<tm1.1Aomw> PMID:19086028; Fgfr3<tm1.1Aomw>/Fgfr3<+> PMID:19086028
- Mnt (max binding protein): Mnt<tm1.1Awb>/Mnt<tm1.1Awb> PMID:15028671
- Phc1 (polyhomeotic 1): Phc1<tm1Os>/Phc1<tm1Os> PMID:9367423
- Rogdi (rogdi homolog): Rogdi<tm1.2Ics>/Rogdi<tm1.2Ics> PMID:38172607
- Slc10a7 (solute carrier family 10 (sodium/bile acid cotransporter family), member 7): Slc10a7<tm1a(EUCOMM)Hmgu>/Slc10a7<tm1a(EUCOMM)Hmgu> PMID:30082715

Further genes annotated to more specific terms (2):
- Psen1 (presenilin 1)
- Mbtd1 (mbt domain containing 1)

Identifier: MP:0004441
Synonyms: decreased occipital bone size; reduced occipital bone size
Parent terms: is a abnormal occipital bone morphology
Child terms with annotated genes: occipital bone hypoplasia (2)
